microRNA: gga-miR-1c
Species: Gallus gallus
Database: miRDB v6.0
Method: targets predicted by MirTarget, scored from 50 to 100; a score above 80 is most likely real

Predicted targets, score 80 to 90 (76):
- ABCC6 (ATP binding cassette subfamily C member 6)
- ABTB1 (ankyrin repeat and BTB domain containing 1)
- ACSL3 (acyl-CoA synthetase long chain family member 3)
- ACTA2 (actin, alpha 2, smooth muscle, aorta)
- ACTB (actin, beta)
- ARHGAP21 (Rho GTPase activating protein 21)
- ARL6IP5 (ADP ribosylation factor like GTPase 6 interacting protein 5)
- ATP13A2 (ATPase 13A2)
- ATP6V1C2 (ATPase H+ transporting V1 subunit C2)
- CABLES2 (Cdk5 and Abl enzyme substrate 2)
- CADNL (neural-cadherin-like)
- CHST15 (carbohydrate sulfotransferase 15)
- CISH (cytokine inducible SH2 containing protein)
- DDX3X (DEAD-box helicase 3X)
- DLG2 (discs large MAGUK scaffold protein 2)
- ELF1 (E74 like ETS transcription factor 1)
- FAM149B1 (family with sequence similarity 149 member B1)
- FOXK1 (forkhead box K1)
- FST (follistatin)
- GLI2 (GLI family zinc finger 2)
- GLP2R (glucagon-like peptide 2 receptor)
- GMPS (guanine monophosphate synthase)
- GTPBP1 (GTP binding protein 1)
- GUCY1A2 (guanylate cyclase 1 soluble subunit alpha 2)
- H1-0 (H1.0 H5 linker histone)
- HUS1 (HUS1 checkpoint clamp component)
- IDUA (iduronidase, alpha-L-)
- IP6K2 (inositol hexakisphosphate kinase 2)
- JOSD1 (Josephin domain containing 1)
- KANK1 (KN motif and ankyrin repeat domains 1)
- KCNH8 (potassium voltage-gated channel subfamily H member 8)
- KCNJ15 (potassium inwardly rectifying channel subfamily J member 15)
- KLF4 (Kruppel like factor 4)
- KLF7 (Kruppel like factor 7)
- LOC395611 (glutathione S-transferase class-alpha)
- MAGI2 (membrane associated guanylate kinase, WW and PDZ domain containing 2)
- MAN2C1 (mannosidase alpha class 2C member 1)
- MET (MET proto-oncogene, receptor tyrosine kinase)
- NCOA7 (nuclear receptor coactivator 7)
- NEIL3 (nei like DNA glycosylase 3)
- PAXBP1 (PAX3 and PAX7 binding protein 1)
- PDE7A (phosphodiesterase 7A)
- PDIK1L (PDLIM1 interacting kinase 1 like)
- PDPN (podoplanin)
- PHC1 (polyhomeotic homolog 1)
- PHLDA2 (pleckstrin homology like domain family A member 2)
- PLPPR4 (phospholipid phosphatase related 4)
- PMLL (promyelocytic leukemia like)
- PPIP5K2 (diphosphoinositol pentakisphosphate kinase 2)
- PPP1R15B (protein phosphatase 1 regulatory subunit 15B)
- PPP2R5A (protein phosphatase 2 regulatory subunit B'alpha)
- PTMS (parathymosin)
- PURG (purine rich element binding protein G)
- RAB22A (RAB22A, member RAS oncogene family)
- RANBP1 (RAN binding protein 1)
- RDM1 (RAD52 motif containing 1)
- RIT2 (Ras like without CAAX 2)
- RPA2 (replication protein A2)
- RPRD1A (regulation of nuclear pre-mRNA domain containing 1A)
- SGIP1 (SH3 domain GRB2 like endophilin interacting protein 1)
- SGPL1 (sphingosine-1-phosphate lyase 1)
- SLC25A25 (solute carrier family 25 member 25)
- SLC39A9 (solute carrier family 39 member 9)
- SLC4A7 (solute carrier family 4 member 7)
- SPRED1 (sprouty related EVH1 domain containing 1)
- STK39 (serine/threonine kinase 39)
- SYBU (syntabulin)
- TK2 (thymidine kinase 2)
- TMEM243 (transmembrane protein 243)
- TNKS2 (tankyrase 2)
- TTC8 (tetratricopeptide repeat domain 8)
- TWF1 (twinfilin actin binding protein 1)
- UNC119B (unc-119 lipid binding chaperone B)
- WASL (Wiskott-Aldrich syndrome like)
- ZBTB26 (zinc finger and BTB domain containing 26)
- ZC3H12C (zinc finger CCCH-type containing 12C)

Predicted targets, score 90 to 100 (50):
- BTAF1 (B-TFIID TATA-box binding protein associated factor 1)
- CA5A (carbonic anhydrase 5A)
- CABLES1 (Cdk5 and Abl enzyme substrate 1)
- CCZ1 (CCZ1 vacuolar protein trafficking and biogenesis associated homolog (S. cerevisiae))
- CDH8 (cadherin 8)
- CDKL5 (cyclin dependent kinase like 5)
- CLTC (clathrin heavy chain)
- CSK (C-terminal Src kinase)
- DCAF5 (DDB1 and CUL4 associated factor 5)
- DLG1 (discs large MAGUK scaffold protein 1)
- EDN3 (endothelin 3)
- EPHB6 (EPH receptor A7)
- FBXL14 (F-box and leucine rich repeat protein 14)
- FNIP2 (folliculin interacting protein 2)
- GLCCI1 (glucocorticoid induced 1)
- GNPDA2 (glucosamine-6-phosphate deaminase 2)
- GPER1 (G protein-coupled estrogen receptor 1)
- HSPE1 (heat shock protein family E (Hsp10) member 1)
- LOC422151 (fibronectin type III domain containing 3A-like)
- LOC428119 (olfactory receptor 52I1-like)
- LOC430433 (proto-oncogene Mas-like)
- MED26 (mediator complex subunit 26)
- METRNL (meteorin, glial cell differentiation regulator-like)
- MMD (monocyte to macrophage differentiation associated)
- MON2 (MON2 homolog, regulator of endosome-to-Golgi trafficking)
- MTSS1 (MTSS1, I-BAR domain containing)
- NEDD9 (neural precursor cell expressed, developmentally down-regulated 9)
- NFATC3 (nuclear factor of activated T-cells 3)
- NKAIN4 (Na+/K+ transporting ATPase interacting 4)
- ONECUT2 (one cut homeobox 2)
- PAFAH1B2 (platelet activating factor acetylhydrolase 1b catalytic subunit 2)
- PIK3C2A (phosphatidylinositol-4-phosphate 3-kinase catalytic subunit type 2 alpha)
- PMP22 (peripheral myelin protein 22)
- PPM1G (protein phosphatase, Mg2+/Mn2+ dependent 1G)
- PTPRG (protein tyrosine phosphatase, receptor type G)
- RHOBTB3 (Rho related BTB domain containing 3)
- RNF44 (ring finger protein 44)
- RTN4R (reticulon 4 receptor)
- SLC38A2 (solute carrier family 38 member 2)
- SMYD5 (SMYD family member 5)
- SS18 (SS18, nBAF chromatin remodeling complex subunit)
- THRB (thyroid hormone receptor beta)
- TMCC1 (transmembrane and coiled-coil domain family 1)
- WDR48 (WD repeat domain 48)
- WHSC1 (Wolf-Hirschhorn syndrome candidate 1)
- XPO6 (exportin 6)
- YWHAQ (tyrosine 3-monooxygenase/tryptophan 5-monooxygenase activation protein theta)
- ZNF236 (zinc finger protein 236)
- ZNF326 (zinc finger protein 326)
- ZNF654 (zinc finger protein 654)

Transcript models since retired from RefSeq, score 80 or more (99):
XM_015290685, XM_015282415, XM_004947706, XM_015279477, XM_015287734, XM_015281323, XM_015293473, XM_015284917, XM_004949394, XM_015279443, XM_015288544, XM_015292936, XM_004937725, XM_004947068, XM_015288805, XM_015289787, XM_015279442, XM_004943321, XM_015296684, XM_004946278, XM_004943322, XM_015286003, XM_004935191, XM_015291103, XM_015296714,
XM_015281331, XM_015291102, XM_015281326, XM_004941408, XM_015295598, XM_015281325, XM_015286630, XM_015294701, XM_015288799, XM_015283465, XM_015295600, XM_015293471, XM_004937722, XM_015296683, XM_015283742, XM_015283741, XM_015291612, XM_015291107, XM_015296685, XM_015291112, XM_015285997, XM_015294159, XM_004947062, XM_015296702, XM_015296906,
XM_004947066, XM_015296703, XM_015275194, XM_004947065, XM_015291105, XM_004947064, XM_421038, XM_015286004, XM_004948161, XM_015281327, XM_015293476, XM_015299724, XM_015292589, XM_015286007, XM_004947063, XM_015292590, XM_015296705, XM_004937723, XM_015291611, XM_004944775, XM_015288794, XM_015291613, XM_015279485, XM_015296904, XM_015301374,
XM_425704, XM_015293616, XM_015291104, XM_015296712, XM_015278349, XM_015296708, XM_015293482, XM_015291111, XM_015291110, XM_015295597, XM_015292214, XM_015278347, XM_015298174, XM_015297817, XM_004937731, XM_015278348, XM_015291610, XM_015289359, XM_015295599, XM_015298173, XM_004935194, XM_015284916, XM_004943320, XM_015288813
